Organism: Homo sapiens
Source: Rat Genome Database disease ontology annotations
Evidence codes: EXP inferred from experiment; IAGP association of genotype and phenotype; IEP expression pattern; ISS sequence or structural similarity; TAS traceable author statement

Genes annotated directly (8):
- GHRL (ghrelin and obestatin prepropeptide): IEP PMID:15057669; TAS PMID:15788704
- MAGEL2 (MAGE family member L2): EXP from CTD PMID:24076603; IAGP from ClinVar; IAGP from ClinVar PMID:25741868; 1 more
- MKRN3 (makorin ring finger protein 3): EXP from CTD; IAGP from ClinVar PMID:25741868
- HERC2 (HECT and RLD domain containing E3 ubiquitin protein ligase 2): EXP from CTD; IAGP from ClinVar PMID:25741868
- HTR2C (5-hydroxytryptamine receptor 2C): ISS from MouseDO
- SNRPN (small nuclear ribonucleoprotein polypeptide N): ISS from MouseDO | susceptibility, IAGP PMID:8723064
- HCRT (hypocretin neuropeptide precursor): IEP PMID:15613151
- NDN (necdin, MAGE family member): IAGP from ClinVar PMID:25741868; IAGP PMID:9630521; ISS from MouseDO

Genes annotated directly: EXP from CTD (6):
MKRN3-AS1 NPAP1 PWAR1 PWRN1 SNORD115-1 SNORD116-1

Further genes annotated to more specific terms (1):
CYFIP1

Disease: Prader-Willi syndrome
A chromosomal disease that is characterized by weak muscle tone, feeding difficulties, poor growth, and delayed development. Beginning in childhood, affected individuals develop an insatiable appetite, which leads to chronic overeating and obesity.
Identifier: DOID:11983
Synonyms: Labhart Willi Prader Fanconi syndrome; Labhart Willi Syndrome; Prader Labhart Willi Syndrome; PWS; Royer's Syndrome; Royers Syndrome
Parent terms: is a chromosomal disease; is a intellectual disability; is a syndrome; is a Multiple Abnormalities; is a obesity
Child terms with annotated genes: Schaaf-Yang syndrome (2)
